Organism: Sus scrofa
Source: Gene Ontology annotations
Aspect: molecular function
Evidence codes: IEA electronic annotation

Genes annotated directly (1):
- UAP1 (UDP-N-acetylglucosamine pyrophosphorylase 1): enables, IEA

GO term: UDP-N-acetylgalactosamine diphosphorylase activity
Catalysis of the reaction: UTP + N-acetyl-alpha-D-galactosamine 1-phosphate = diphosphate + UDP-N-acetyl-D-galactosamine.
Identifier: GO:0052630
Synonyms: N-acetylgalactosamine 1-phosphate uridylyltransferase; N-acetylgalactosamine-1-phosphate uridyltransferase activity; UDP-acetylgalactosamine pyrophosphorylase activity; UDP-GalNAc pyrophosphorylase activity; UDP-N-acetylgalactosamine pyrophosphorylase activity; uridine diphosphate-N-acetylgalactosamine pyrophosphorylase activity
Parent terms: is a uridylyltransferase activity
